microRNA set: Bmi1
Species: Rattus norvegicus
Database: miEAA, miRTarBase mature

microRNAs (1):
rno-miR-128-3p
